Organism: Homo sapiens
Source: Harmonizome
Chemical-gene interactions curated from literature

## YM 758
Genes: CYP2D6, CYP3A4

## retinol acetate
Genes: ALB, IL4, IL5, IL5RA, IL6, LRAT

## A 78773
Genes: ALOX5

## sphingosine phosphorylcholine
Genes: PLD2, PRKCD

## L-pyroglutamyl-L-histidyl-3,3-dimethylprolinamide
Genes: CALCA, GHRL

## Quinacrine
Genes: AGT, BAX, CYP2E1, TP53

## naringenin chalcone
Genes: UGT1A1, UGT1A10, UGT1A7, UGT1A8, UGT1A9

## Desmodium gangeticum extract
Genes: ACHE, CAT, GSR, HMGCR, LCAT

## neem oil
Genes: AIFM1, CASP3, CASP8, CASP9

## olmesartan medoxomil
Genes: ABCB11, MPO, TNF

## Fluorescein
Genes: CYP2C19, CYP2C9, SLC22A6, UGT2B15

## abamectin
Mixture of 80% avermectin B1a and 20% avermectin B1b. (Chemical Entities of Biological Interest Ontology, CHEBI_39214)
Genes: ACTB, TUBB3

## ASTM F-75 implant alloy
Genes: IL1B

## Benzydamine
Genes: FMO1, FMO3

## JZL 184
Genes: MGLL

## Toxins, Biological
Genes: ACE, MBP, NOS2

## Cefaclor
A cephalosporin bearing chloro and (R)-2-amino-2-phenylacetamido groups at positions 3 and 7, respectively, of the cephem skeleton. (Chemical Entities of Biological Interest Ontology, CHEBI_3478)
Genes: ABCB11, CYP3A4, SLC22A6, SLC22A8

## Phellinus linteus extract
Genes: BID, CASP3, CASP8, CFLAR, CYCS, MAPK8

## GSK 650394
Genes: NDRG1

## Vasodilator Agents
A drug used to cause dilation of the blood vessels. (Chemical Entities of Biological Interest Ontology, CHEBI_35620)
Genes: ADCYAP1R1

## 3-((2-iodothiazol)-4-ethynyl)-5-fluorobenzonitrile
Genes: GRM5

## BAEC protocol
Genes: NPPA, NPPB

## Beryllium
Genes: ESR1, HLA-DPB1, HRAS, TNF

## beryllium trifluoride
Genes: PDXP, PGP

## Ospemifene
An organochlorine compound that is a selective estrogen receptor modulator; used for treatment of dyspareunia. (Chemical Entities of Biological Interest Ontology, CHEBI_73275)
Genes: CXCL10, IL6, RELA, TNFRSF11B

## Alfentanil
A member of the class of piperidines that is piperidine having a 2-(4-ethyl-5-oxo-4,5-dihydro-1H-tetrazol-1-yl)ethyl group at the 1-position as well as N-phenylpropanamido- and methoxymethyl groups at the 4-position. (Chemical Entities of Biological Interest Ontology, CHEBI_2569)
Genes: CYB5A, CYP3A4, CYP3A5, CYP3A7, HTR3A

## 4-(1H-imidazol-4-ylmethyl)piperidine
Genes: ADRB2, HRH3, SLC22A3

## 9-deaza-9-(3-thienylmethyl)guanine
Genes: CASP3, PNP

## Lomustine
Genes: ABCB1, MGMT

## diphenylpyraline
Genes: HRH1


Collection: CTD Gene-Chemical Interactions
